Organism: Homo sapiens
Source: Orphanet rare diseases and associated genes

Associated genes (1):
- PLCG2 (phospholipase C gamma 2): disease-causing germline mutation(s) (gain of function), PMID:23000145

Disease: Autoinflammation-PLCG2-associated antibody deficiency-immune dysregulation
A rare, mixed autoinflammatory and autoimmune syndrome disorder characterized by recurrent neutrophilic blistering skin lesions, arthralgia, ocular inflammation, inflammatory bowel disease, absence of autoantibodies, and mild immunodeficiency manifested by recurrent sinopulmonary infections and deficiency of circulating antibodies. Inflammatory phenotype is not provoked by cold temperatures.
Identifier: ORPHA:324530
Parent terms: is a Immune dysregulation with inflammatory bowel disease; is a Mixed autoinflammatory and autoimmune syndrome
